Disease: Zimmermann-Laband Syndrome 3
Species: Rattus norvegicus
Database: Rat Genome Database disease ontology annotations
Identifier: DOID:9006063
Synonyms: ZLS3
Parent terms: is a Zimmerman Laband Syndrome
Evidence codes: ISO sequence orthology

Genes annotated directly (2):
- Galnt13 (polypeptide N-acetylgalactosaminyltransferase 13): ISO from ClinVar PMID:25741868
- Kcnn3 (potassium calcium-activated channel subfamily N member 3): ISO from OMIM; ISO from ClinVar PMID:25741868
